pre-mRNA intronic pyrimidine-rich binding
Bos taurus, Gene Ontology annotations

Binding to a pyrimidine-rich (CU-rich) intronic sequence of a pre-messenger RNA (pre-mRNA).

Identifier: GO:0097158
Synonyms: pre-messenger RNA intronic pyrimidine-rich binding
Parent terms: is a pre-mRNA intronic binding
Aspect: molecular function
Evidence codes: IEA electronic annotation; ISS sequence or structural similarity

Genes annotated directly (2):
- ELAVL4 (ELAV like RNA binding protein 4): enables, IEA
- RBM4 (RNA binding motif protein 4): enables, ISS; IEA
